GO term: negative regulation of ureter smooth muscle cell differentiation
Species: Sus scrofa
Database: Gene Ontology annotations
Description: Any process that stops, prevents, or reduces the frequency, rate or extent of ureter smooth muscle cell differentiation.
Identifier: GO:2000062
Parent terms: is a negative regulation of smooth muscle cell differentiation; is a negative regulation of multicellular organismal process; is a regulation of ureter smooth muscle cell differentiation
Regulates: negatively regulates ureter smooth muscle cell differentiation
Aspect: biological process
Evidence codes: IEA electronic annotation

Genes annotated directly (1):
- SHH (sonic hedgehog signaling molecule): involved in, IEA
